# cfa-miR-8860

Organism: Canis lupus familiaris
Source: miRDB v6.0
Method: targets predicted by MirTarget, scored from 50 to 100; a score above 80 is most likely real

Predicted targets, score 80 to 90 (27):
MFHAS1, XBP1, CLTC, EEF1A1, SRPK2, KLHL23, LAMP2, COMMD4, PHF23, PUM1, APBB3, NDST3, AIDA, NOVA1, RAD21, TAB2, FAF2, NCOA7, LHX9, KRT222, HNRNPDL, RAD23B, SLC38A2, PPFIA2, TIMM8A,
CCL2, UBE2K

Predicted targets, score 90 to 100 (6):
KDM3A, LMBRD1, PAPSS1, SUB1, TSC22D2, ZNF827

Transcript models since retired from RefSeq, score 80 or more (64):
XM_003435497, XM_005615503, XM_005615618, XM_005617672, XM_005617675, XM_005617677, XM_005617679, XM_005617680, XM_005620161, XM_005624526, XM_005624527, XM_005624528, XM_005624529, XM_005624530, XM_005627008, XM_005627009, XM_005630970, XM_005630973, XM_005630974, XM_005634246, XM_005635613, XM_005635615, XM_005635616, XM_005635617, XM_005636944,
XM_005637882, XM_005638780, XM_005638782, XM_005638783, XM_005638785, XM_005641251, XM_014106395, XM_014106484, XM_014106485, XM_014106486, XM_014109789, XM_014109790, XM_014109791, XM_014109994, XM_014109998, XM_014110005, XM_014110008, XM_014110015, XM_014110120, XM_014110121, XM_014110122, XM_014110123, XM_014111900, XM_014111901, XM_014112730,
XM_014113379, XM_014113665, XM_014113666, XM_014116592, XM_014117767, XM_014117768, XM_014118014, XM_014118015, XM_014119521, XM_014121374, XM_541145, XM_542558, XM_844180, XM_860226
